Phenotype: decreased histone H3-K9 trimethylation at heterochromatin island at meiotic gene during vegetative growth
Species: Schizosaccharomyces pombe
Database: PomBase single-locus phenotype annotations
Description: A cellular process phenotype observed in the vegetative growth phase of the life cycle in which trimethylation of lysine at position 9 of histone H3 is decreased at heterochromatin islands near genes that are normally expressed during the meiotic cell cycle.
Identifier: FYPO:0007653
Synonyms: decreased histone H3 K9 trimethylation at heterochromatin island at meiotic gene during vegetative growth; decreased histone H3-K9 trimethylation at heterochromatin island at meiosis gene during vegetative growth; decreased histone H3K9 trimethylation at heterochromatin island at meiotic gene during vegetative growth; decreased histone H3K9me3 at heterochromatin island at meiotic gene during vegetative growth; reduced histone H3-K9 trimethylation at heterochromatin island at meiotic gene during vegetative growth
Parent terms: is a decreased histone H3-K9 trimethylation during vegetative growth

Genes whose perturbation gives this phenotype (1):
- abo1 (ATPase histone chaperone Abo1): abo1delta (deletion, Chromatin immunoprecipitation experiment) PMID:32269268
